Compounds and their targets, DGIdb
Organism: Homo sapiens
Each line gives the genes, then the name.

CDA (NCI, TTD); DCK (NCI) -> TETRAHYDROURIDINE
CDA (PharmGKB) -> difluorodeoxyuridine
CDC25B (DTC) -> NSC-109483
CDC25B (DTC) -> NSC-117023
CDC25B (DTC) -> NSC-238165
CDC25B (DTC) -> NSC-125252
CDC25B (DTC) -> NSC-279835
CDC25B (DTC) -> NSC-28620
CDC25B (DTC) -> NSC-75270
CDC25B (DTC) -> NSC-302042
CDC25B (DTC) -> NSC-122400
CDC25B (DTC) -> NSC-156744
CDC25B (DTC) -> ZINC 00035263
CDC25B (DTC) -> NSC-46080
CDC25B (DTC) -> NSC-601364
CDC25B (DTC) -> NSC-71881
CDC25B (DTC); HSPA8 (DTC) -> NSC-119913
CDC37 (DTC); CP (NCI) -> SODIUM MOLYBDATE
CDC42 (DTC) -> SECRAMINE A
CDC42 (DTC) -> SECRAMINE B
CDC42 (DTC); RAC1 (DTC) -> ZU-3594419
CDC42 (DTC); RAC1 (DTC) -> ZU-4194738
CDC42BPA (inhibitor; GuideToPharmacology); ROCK2 (inhibitor; GuideToPharmacology) -> COMPOUND 11D [DOI: 10.1039/C0MD00194E]
CDC7 (TTD) -> PMID26161698-Compound-44
CDC7 (inhibitor; ChEMBL) -> RXDX-103
CDC7 (inhibitor; ChEMBL, GuideToPharmacology, TTD) -> SIMUROSERTIB
CDC7 (inhibitor; ChEMBL, TTD, TdgClinicalTrial) -> BMS-863233
CDC7 (inhibitor; ChEMBL, TdgClinicalTrial) -> NMS-1116354
CDC7 (inhibitor; GuideToPharmacology) -> MONZOSERTIB
CDC7 (inhibitor; GuideToPharmacology); PIM1 (inhibitor; GuideToPharmacology) -> XL413
CDH11 (TTD) -> RG6125
CDH2 (TTD, TdgClinicalTrial) -> ADH-1
CDH3 (TTD) -> PF-06671008
CDH3 (TTD) -> PF-3732010
CDH3 (inhibitor; ChEMBL) -> PF-03732010
CDH5 (TdgClinicalTrial) -> FX06
CDK1 (DTC) -> ARUNCIN B
CDK1 (DTC); BCL2 (DTC) -> PROTUBOXEPIN A
CDK1 (TTD) -> ON-01135
CDK1 (TTD); CDK2 (TTD); CDK4 (TTD) -> CDK1/2/4 INHIBITOR AG-024322
